Compound: PD004479
Species: Homo sapiens
Database: Probes & Drugs

Targets (4):
- MAPK11 (mitogen-activated protein kinase 11): biochemical pActivity 8.19
- MAPK12 (mitogen-activated protein kinase 12): biochemical pActivity 8.19
- MAPK13 (mitogen-activated protein kinase 13): biochemical pActivity 8.19
- MAPK14 (mitogen-activated protein kinase 14): biochemical pActivity 8.19
